microRNA set: positive regulation of Wnt signaling pathway, calcium modulating pathway (GO:0045813)
Species: Homo sapiens
Database: miEAA, GO Annotations indirect mature

microRNAs (16):
hsa-miR-31-5p, hsa-miR-29a-5p, hsa-miR-493-3p, hsa-miR-371a-3p, hsa-miR-335-5p, hsa-miR-373-3p, hsa-miR-501-5p, hsa-let-7c-3p, hsa-miR-9-5p, hsa-miR-152-3p, hsa-miR-3177-5p, hsa-miR-1-3p, hsa-miR-4704-3p, hsa-miR-511-3p, hsa-miR-372-3p, hsa-miR-29a-3p
